# Glanders

Organism: Homo sapiens
Source: Enrichr library Rare Diseases AutoRIF Gene Lists
Set type: genes associated with a disease
Resource: https://amp.pharm.mssm.edu/geneshot/

Genes (29):
CD14, GAL, DRD2, DHFR, ANKK1, CD28, CCL2, LAMP1, TNF, NOS3, SARS1, AVEN, CCS, TLR5, TNFRSF1B, MAL, MYD88, CD4, VASP, ERAS, SP4, HEXA, PASK, COMT, TOP2A,
CCL5, TLR4, C5, KY
